GO term: mRNA metabolic process
Species: Mus musculus
Database: Gene Ontology annotations
Description: The chemical reactions and pathways involving mRNA, messenger RNA, which is responsible for carrying the coded genetic 'message', transcribed from DNA, to sites of protein assembly at the ribosomes.
Identifier: GO:0016071
Synonyms: mRNA metabolism
Parent terms: is a RNA metabolic process
Child terms with annotated genes: mRNA processing (1369); mRNA catabolic process (145); histone mRNA metabolic process (23); mRNA transcription (61); mRNA modification (22); mRNA methylguanosine-cap decapping (17); cytosolic mRNA polyadenylation (4)
Aspect: biological process
Further genes annotated only to more specific terms: 1558
Evidence codes: IEA electronic annotation; IMP mutant phenotype; ISO sequence orthology; ISS sequence or structural similarity

Genes annotated directly (9):
- Abcc2 (ATP-binding cassette, sub-family C member 2): acts upstream of or within, IMP PMID:24641901
- Cebpg (CCAAT/enhancer binding protein gamma): acts upstream of or within, IMP (occurs in small intestine) PMID:9494081
- Hnrnpdl (heterogeneous nuclear ribonucleoprotein D-like): acts upstream of or within, ISO PMID:10717477
- Hnrnpu (heterogeneous nuclear ribonucleoprotein U): acts upstream of or within positive effect, IMP (part of gene expression; part of brown fat cell differentiation) PMID:25921091
- Lncbate1 (brown adipose tissue enriched long non-coding RNA 1): acts upstream of or within, IMP PMID:25921091 | acts upstream of or within positive effect, IMP (part of gene expression; part of brown fat cell differentiation) PMID:25921091
- Magoh (mago homolog, exon junction complex core component): involved in, IEA; ISO
- Ncbp1 (nuclear cap binding protein subunit 1): involved in, ISS; IEA; ISO
- Tbrg4 (transforming growth factor beta regulated gene 4): involved in, ISS; IEA; ISO
- Usp25 (ubiquitin specific peptidase 25): involved in, IMP PMID:23042150

Genes annotated directly: involved in, ISO (10):
- Alyref (Aly/REF export factor)
- Alyreffm1 (Aly/REF export factor family member 1)
- Mettl8 (methyltransferase 8, methylcytidine)
- Alyref2 (Aly/REF export factor 2)
- Eif4a3 (eukaryotic translation initiation factor 4A3)
- Alyreffm3 (Aly/REF export factor family member 3)
- Eif4a3l1 (eukaryotic translation initiation factor 4A3 like 1)
- Eif4a3l2 (eukaryotic translation initiation factor 4A3 like 2)
- Rbm8a (RNA binding motif protein 8a)
- Atxn2l (ataxin 2-like)

Genes annotated directly: involved in, IEA (5):
Nudt12, Adarb2, Ncbp2, Adarb1, Mtrex
